Lewy body
Homo sapiens, Gene Ontology annotations

Cytoplasmic, spherical inclusion commonly found in damaged neurons, and composed of abnormally phosphorylated, neurofilament proteins aggregated with ubiquitin and alpha-synuclein.

Identifier: GO:0097413
Parent terms: is a inclusion body
Child terms with annotated genes: classical Lewy body (1); Lewy body core (3); Lewy body corona (1)
Aspect: cellular component
Evidence codes: IDA direct assay; IEA electronic annotation; TAS traceable author statement

Genes annotated directly (9):
- ARIH1 (ariadne RBR E3 ubiquitin protein ligase 1): located in, IDA PMID:21590270
- GPX1 (glutathione peroxidase 1): colocalizes with, IDA PMID:18853169
- LRRK2 (leucine rich repeat kinase 2): located in, IDA (part of substantia nigra) PMID:27273569
- NUB1 (negative regulator of ubiquitin like proteins 1): located in, IEA
- PINK1 (PTEN induced kinase 1): located in, TAS PMID:24522549
- PRKN (parkin RBR E3 ubiquitin protein ligase): located in, TAS PMID:24522549
- SNCA (synuclein alpha): located in, IDA (part of substantia nigra) PMID:27273569
- SQSTM1 (sequestosome 1): located in, IEA
- WSB1 (WD repeat and SOCS box containing 1): located in, IDA (part of substantia nigra) PMID:27273569

Further genes annotated to more specific terms (3):
ATF4, FBXO7, HERPUD1
